# heme O absent from cell

Organism: Schizosaccharomyces pombe
Source: PomBase single-locus phenotype annotations

A cell phenotype in which the amount heme O measured in a cell is too low to detect.

Genes whose perturbation gives this phenotype (1):
- etp1 (monooxygenase-ferredoxin fusion protein): etp1delta (deletion, Enzyme assay data) PMID:11248251

Identifier: FYPO:0008144
Parent terms: is a heme absent from cell
